# malate-aspartate shuttle

Organism: Drosophila melanogaster
Source: Gene Ontology annotations
Aspect: biological process
Evidence codes: IBA biological aspect of ancestor; IGI genetic interaction; ISS sequence or structural similarity

The process of transferring reducing equivalents from NADH in the cytosol to the mitochondria via malate. Cytosolic aspartate aminotransferase converts aspartate to oxaloacetate, and cytosolic malate dehydrogenase uses NADH to convert oxaloacetate to malate in the cytosol; the malate-alpha-ketoglutarate carrier then transports the malate into the mitochondria where mitochondrial malate dehydrogenase uses NAD to convert malate back to oxaloacetate; the electrons on the reduced NADH are then available for use in the electron transport chain; mitochondrial aspartate aminotransferase converts oxaloacetate to aspartate, and the glutamate-aspartate carrier transports the aspartate back to the cytosol to complete the cycle.

Genes annotated directly (4):
- aralar1 (aralar1): involved in, IGI with UniProtKB:Q12482 PMID:33497735; IBA
- GC1 (Glutamate Carrier 1): involved in, IBA
- GC2 (Glutamate Carrier 2): involved in, IBA
- Mdh1 (Malate dehydrogenase 1): involved in, ISS; IBA

Genes annotated directly: involved in, ISS (4):
- CG1907 (uncharacterized protein)
- Got1 (Glutamate oxaloacetate transaminase 1)
- Got2 (Glutamate oxaloacetate transaminase 2)
- Mdh2 (Malate dehydrogenase 2)

Identifier: GO:0043490
Synonyms: malate aspartate shuttle; malate/aspartate shuttle; malate:aspartate shuttle
Parent terms: is a NAD+ metabolic process
